pulmonary artery
Homo sapiens, Harmonizome dataset TISSUES Text-mining Tissue Protein Expression Evidence Scores

An artery that conveys venous blood from the heart to the lungs. (BRENDA Tissue and Enzyme Source Ontology, BTO_0000778)

Set type: tissue
Association: protein-tissue associations from automated text-mining of biomedical literature
Measurement: association by text-mining

Genes (718):
EDN1, BMPR2, NPPA, NOS3, EDNRA, PDZK1IP1, PDE5A, GUCY2C, NPR1, ALB, ACE, KNG1, KCNA5, CPB1, PATE1, REN, SOD2, PTGIR, PLAT, TACR2, NPPB, ELN, ADM, TBX1, CAT,
TNF, PTP4A1, SLC6A4, PTGIS, TAC1, NOX4, DECR1, SERPINC1, MLX, PCNA, HIF1A, YME1L1, TRPC1, VWF, PGF, EDNRB, NOTCH1, MPO, TRPC6, UTS2, TBXAS1, IL6, SLC38A4, CSN3, LBR,
PPP1R12A, PLG, EDN3, F3, CALCA, AKT1, VIP, F2, COPA, TGFB1, KCNA2, IL1B, CAV1, CSAD, MMP2, ADO, TNNT2, TACR1, F8, VEGFA, TRPC4, CASP3, SLC6A11, ACVRL1, TBXA2R,
BCO1, DNAH8, SMAD9, PDGFB, BMPR1A, TACR3, BLVRA, TNNI3, CTH, ANGPT1, CRP, PCLAF, SLC22A6, NFAT5, NFATC3, AVP, FN1, HMOX1, TAGLN, PDLIM1, SLC35B2, MYLK, MAPK14, S100A4, RAC1,
TNC, HBA2, FGF2, RAC3, MME, APEX2, SMUG1, NOS2, BMP4, CCL2, ECE1, ERAS, F5, MMP9, ADCY2, C5AR1, CLCN3, VASP, EXOC2, SSX2IP, SMAD2, ICAM1, F2R, TIMP2, KCNF1,
HLA-DOB, TARM1, CALM3, CALM2, NPPC, CALM1, DLL1, UQCRFS1, CCN2, PDE1C, CDH5, TIMP1, ITGA2, LOX, MAPK3, SRL, HDX, NFATC2, PPARG, SELP, ROCK1P1, MBTPS1, SOD3, PTCH1, SKIC2,
IGLV2-14, DNTT, BMP2, KCNK2, P2RY2, HBA1, HIF3A, GPX1, TRPV4, KCNG3, CYP2J2, TXN, HSP90AA1, PIK3C2A, JUN, PDE4A, ROCK1, ANG, CCND1, ADRB2, KCNMA1, YOD1, SELE, ZCCHC7, PTGS2,
KCNA7, SERPINE1, ID1, PRM3, GLB1, EGLN3, CLCA2, CYBA, PTGER4, HAND2, CXCL8, PGRMC1, SMOX, ACKR5, MPST, BAX, KCNA1, KCNK6, SLC2A10, HMOX2, CYGB, PLN, TPH1, GPX5, EFEMP2,
TRIM39-RPP21, GPX4, IGLV2-8, SLC8A1, SFTPA1, SLC6A1, ANO1, TGFBR1, MYH11, ETV3, PRB3, INS, COL1A2, PLA2G1B, SMURF1, ARR3, AMY2A, EPHX2, TGFBR2, CLCA4, LIMK2, PPP1R14A, PHF12, RYR3, TRPC3,
ROCK2, PIGP, HIF1AN, ATP1A1, MMP1, THBD, TXNDC17, ACTG1, STAT3, CDKN2A, PRDX5, XDH, RPP21, MAEA, KCNC1, KCNMB1, KCNS3, CTTN, CD34, PROM1, NPY, PTAFR, KCNAB1, CAST, CALD1,
F9, CMA1, TPR, SMAD3, CBLN2, RRBP1, PPBP, PAH, EHMT1, ADCY6, KMT2A, CENPB, PDE3A, G6PD, OPN3, HTR2B, SCO2, SRC, KCNG2, RPIA, KCNS1, MGP, APLN, EDN2, CACNA1G,
BIRC5, ELANE, RETNLB, PPP1R16B, VCAM1, EGR1, ERG, AQP1, KCNJ8, PRKG1, CLCA1, PTGS1, PRAC1, NOS1, PF4, MYLK3, SMAD6, AGER, FUT2, GAPVD1, PDE1A, IGF1, GPR37L1, CRELD1, GPR135,
HMGB1, IGLV6-57, KCNK3, EIF2AK3, KCNC4, PMPCA, PAOX, ALOX5, PRPSAP1, PNMA2, MYOCD, EGLN2, FGF1, FTL, FBXL20, APLNR, AOC2, GCH1, VIPR1, DACT1, GJA4, FTH1, VKORC1, CD59, ACTB,
PTH, HPGD, CASR, HTR1B, AGTR1, NOTCH3, IGLV1-36, GRP, BMP7, FKBP1A, VMAC, ANXA5, TRPC5, STIM1, LPAR4, ANO4, NOX1, JAG1, TNNC2, IL1A, PXN, COL5A3, OR10K2, MIR190A, LOXL2,
KDR, TRPC7, CXCL12, DUOX2, CR1, DUOX1, GATA4, TXNL4B, ACE2, NUS1, VCL, HTR1A, CILK1, JMJD6, ZNF74, MTOR, AIRE, SNRNP70, ANO2, NPTXR, INSC, DDAH1, CYS1, LOXL1, EED,
LATS2, SPHK1, ARHGEF12, SMAD4, HRH1, PTGDS, NOTCH4, RCC2, KCNV2, SPP1, MMD, SMPD2, ADRA1D, PTGER3, COX5A, NPR3, CCDC34, RAC2, HMGA2, GNA14, PROS1, KCNG1, GOT1, RYR1, NAA10,
LBX2, GJA1, P2RX4, LIG3, GIN1, CD68, PDGFRB, CD4, ADRB1, SLC39A14, ARL15, ICMT, GJA5, REXO2, BCHE, ADORA2A, CALCRL, DSTN, NFKBIL1, MPIG6B, LPAR2, DNM2, PRCP, NALF2, CAPN2,
ECI1, HES5, ENPEP, KCNK13, CLIC3, ITGAM, CALCB, PLOD1, ATF6, P2RX1, PER1, KCNK10, CSHL1, ALPG, UBR5, ALPL, KCNK4, ALPP, TRPV2, PTPN3, PDE9A, NFKBIA, ESR1, KLF6, KIF1B,
HTRA2, SERPINF2, AMT, P2RX2, TGFBR3, SLC36A3, WAPL, MTHFR, CASP8, NAALADL1, NCBP1, FLT1, FLNA, RBMS1, MFAP4, IL10, BCL2L1, FOS, CDKN1A, PRRC2A, KCNA10, ELP1, WSB1, POMC, BCAS2,
GCM2, PPT1, MMP13, UTS2R, OS9, DBH, TPRG1L, HDAC9, ASIC1, SLC25A16, GATA6, ESAM, P2RY11, PPAN-P2RY11, AASDHPPT, CBS, CNOT2, EXTL1, MAPK8, GOT2, PPA2, SRF, MIRLET7B, TAP1, HYAL1,
GZMM, PDE3B, LIPN, CTNND1, F2RL2, RBPJL, PLD2, GDF2, SPHK2, CLIC4, CORO1B, RIN2, NOX5, OAZ1, BMP6, SPR, BBX, MARCKS, GIT2, NDUFC2, OGG1, XG, HBP1, DNASE1, CCL11,
HTR7, DAPK3, IQGAP1, USP1, HOXD8, BET1, HOXD1, RCN1, NAMPT, SEBOX, MAPK13, MARCKSL1, PLA2G6, HSPBP1, NOXA1, PLA2G5, PLAU, PTPRD, NOX3, PTPN12, GIT1, GPR4, MAPK10, HOXD3, HOXD4,
KCNJ2, VDAC2, CNGA2, DCTN2, NR3C2, LPCAT3, RAP2B, RAB1B, SAR1A, ARF3, LAMA5, ASS1, PTPN11, CCL26, CCL13, CYP11B2, PCDH8, MIR100, COL18A1, ATP2A3, KAT5, PSMC6, BCAM, GAPDH, MIR21,
ASPM, ERF, CCL27, NR1I2, SERPINA4, FOSB, HNRNPU, DCD, PPP1R15A, PLA2G4A, HSD11B2, NHERF2, ARHGAP35, IGFBP4, ARSB, TXNDC9, RAMP2, RNH1, LTA4H, PSMB6, BEST4, NR0B2, BMPR1B, ACOT7, KCNC3,
KCNJ14, CAMTA1, SP100, CACNA1H, ARHGEF2, IPO7, LOXL3, ALOX15B, KCNB1, CFTR, OAZ2, SLC24A3, CRIM1, PDE4C, LOXL4, PRKACA, ANO6, ANO5, MIRLET7D, WWP1, CFL2, FXYD1, KLF5, CRIP1, PSMB1,
CCL24, MIR15B, MIR17, TIE1, NR1H4, AIFM1, ACOT13, ANXA1, ACVR2A, IL13RA2, RACK1, CYP1B1, SGPL1, NONO, ENDOG, ID3, NFKBIB, CREB1, SCN1B, CFL1, LGALS1, KLF2, NT5C1A, CASP9, CTSG,
ESRRA, PARP1, TLN1, IFNAR2, HDAC6, TMOD4, POMGNT1, SKP2, PTEN, ENTPD2, RDX, MAP3K5, MAP2K4, PAK1, HMBS, KRT75, CTBP1, GAS6, MRTFA, THBS1, HPX, XCL1, METAP2, SGK1, TGM1,
SP3, TLK2, PROCR, CLCNKB, ATR, BCL2, KCNAB2, FLNC, MCM8, CXCR2, MYH2, MCL1, S100A11, LSR, ID2, AATF, ZHX2, RORA, MSN, MAP2K3, CDK2, DYNC1I2, MYL3, PYCR1, VDAC1,
AKT2, AXL, TNS1, PRTN3, BDKRB1, CDKN1B, TF, POU2F3, CDC42, EPO, RGMB, PTPA, ITGB4, HOXA1, RAB1A, CDX1, KCNJ4, HYAL2
